response to lipopolysaccharide
Homo sapiens, Harmonizome dataset GO Biological Process Annotations 2023

Any process that results in a change in state or activity of an organism (in terms of movement, secretion, enzyme production, gene expression, etc.) as a result of a lipopolysaccharide stimulus; lipopolysaccharide is a major component of the cell wall of gram-negative bacteria. (Gene Ontology, GO_0032496)

Link: http://amigo.geneontology.org/amigo/term/GO_0032496
Set type: biological process
Association: gene-biological process associations from curated gene annotations
Measurement: association by literature curation

Genes (160):
ACOD1, ADAM17, ADAM9, ANKRD1, AXL, BCL10, CACTIN, CARD16, CARD17P, CASP1, CASP7, CCL2, CCR5, CD14, CD180, CD274, CD6, CD68, CD80, CD86, CDC73, CHMP5, CITED1, CPS1, CTR9,
CTSG, CX3CR1, CXCL1, CXCL10, CXCL11, CXCL13, CXCL2, CXCL3, CXCL5, CXCL6, CXCL8, CXCL9, CYP27B1, DAB2IP, DEFA1, DEFA3, DEFA4, DEFA5, DEFA6, EHHADH, ERBIN, F2R, FBXO3, FER, FOXP1,
GBP2, GBP3, GCH1, GFI1, GIT1, GSTP1, HMGB1, HMGB2, HNRNPA0, IFNAR1, IL10, IL12A, IL1A, IL1B, IL23R, IL36A, IL36B, IL36G, IL36RN, IL37, IL38, IL6, IRAK1, IRAK3, IRGM,
JAK2, LDOC1, LGALS9, LIAS, LILRB1, LILRB2, LY96, MAPK14, MAPK8, MAPKAPK2, MAPKAPK3, MEF2C, MYD88, NFKB1, NFKBIB, NFKBIL1, NLRP3, NLRP7, NOCT, NOD2, NOS1, NOS2, NOS3, NR1D1, NR1H3,
NUGGC, OTUD5, PABPN1, PALM3, PDCD1LG2, PDCD4, PDE4B, PELI1, PEX2, PF4, PF4V1, PLAA, PPBP, PPM1E, PRDX3, PTPN22, PYCARD, RELA, RHOA, RPS6KA3, S100A14, S100A7, S100A8, S100A9, SBNO2,
SCARB1, SELE, SELENOS, SELP, SERPINE1, SHPK, SIRPA, SLC11A1, SLPI, SMAD6, SNCA, SRR, TAB2, TICAM1, TICAM2, TIRAP, TLR4, TNFAIP3, TNFRSF11A, TNFRSF1B, TNFSF4, TNIP1, TNIP2, TNIP3, TRAF6,
TRIB1, TRIM41, TRIM6, UPF1, UXT, VIM, WNT5A, XBP1, ZC3H12A, ZFP36
